Gene set: TG(24:0/20:3(5Z,8Z,11Z)/18:4(6Z,9Z,12Z,15Z))
Species: Homo sapiens
Database: Harmonizome dataset HMDB Metabolites of Enzymes
Link: http://www.hmdb.ca/metabolites/HMDB47311
Set type: metabolite
Association: protein-metabolite associations by manual literature curation
Measurement: association by literature curation

Genes (34):
APOA1 APOA4 APOA5 APOB APOC3 APOE CD36 CEL CES1 CETP CPT1A CPT1B CPT2 DGAT1 DGAT2 LIPA LIPC LIPE LIPF LIPG LPL MGLL MOGAT1 MOGAT2 MOGAT3
MTTP P4HB PLB1 PNLIP PNLIPRP1 PNLIPRP2 PNPLA3 PNPLA4 SLC27A1
